Set: SYNGAP1-AS1
Species: Homo sapiens
Database: Enrichr library lncHUB lncRNA Co-Expression
Set type: genes whose expression correlates most with the named gene across public RNA-seq samples
Resource: https://amp.pharm.mssm.edu/lnchub/

Genes (100):
ADGRB2 ADGRB3 ADGRL1 AP3B2 APBA2 APBB1 ARHGAP33 ARHGEF9 ASTN1 ATAT1 ATP6V1G2 BRSK1 BRSK2 BSN CCDC88A CELF5 CLASP2 CLCN6 CLIP3 CRTC1 DENND4B DLG4 DNAJC18 DNM3 DPP6
ELAVL3 FAM168A FAM193A FAM216A FBXO41 GDI1 GNAO1 GPR162 GPR173 GPSM1 GRIK5 ICA1L JPH3 JPH4 KCNJ9 KIF1A KIF3A KIF3C KLC1 LRRC37B LRRC4C MADD MAP1A MAP2 MAPK8IP1
MAST1 NAP1L3 NCAM1 NLGN2 NOVA2 NPIPA1 NRXN2 NUDT3 NYAP1 OPRL1 PDZD4 PGBD4 PHF21A PIANP PKD1 PNMA1 PNMA8C PRR3 PRRC2A PRRT1 PRRT2 SCAMP5 SEC31B SEPTIN3 SHANK1
SHISA7 SMARCC2 SNAP91 SRGAP3 STX1B SUGP2 SV2A SYNGAP1 SYNGR1 SYNJ1 SYT11 TEX22 TMEM151B TMOD2 TNPO2 TRIM46 TSPYL4 TUBGCP4 UNC13A USP11 WASF1 ZKSCAN8 ZMYM3 ZNF333 ZNF660
